congenital muscular dystrophy with rapid progression
Homo sapiens, Rat Genome Database disease ontology annotations

A congenital muscular dystrophy characterized by hypotonia and poor feeding apparent in infancy, delayed motor development with poor head control and inability to sit or walk, progressive weakness and lethargy, and respiratory insufficiency that has material basis in homozygous or compound heterozygous mutation in the BET1 gene on chromosome 7q21.

Identifier: DOID:0061202
Synonyms: MDRP
Parent terms: is a congenital muscular dystrophy; is a autosomal recessive disease
Evidence codes: IAGP association of genotype and phenotype

Genes annotated directly (1):
- BET1 (Bet1 golgi vesicular membrane trafficking protein): IAGP from ClinVar; IAGP from OMIM; IAGP from ClinVar PMID:25741868
